# PMC5798892-41421 2017 3 MOESM8 ESM.xlsx-down-regulated-Supplementary Table S3 Up- And Downregulated Genes In ATF6- - hMSCs Compared To ATF6 hMSCs Late Passage

Organism: Homo sapiens
Source: Enrichr library Rummagene signatures
Set type: gene sets mined from supplementary tables of open-access papers
Resource: https://rummagene.com/

Labelled up (397):
BDKRB1, NCAM2, CEBPD, IFITM1, AKR1C2, SMAD1, SPOCK1, MEST, H1-0, BST1, DKK2, NRP1, FILIP1L, MATN2, RGMA, IFIT1, PMP22, CSRP1, COL9A2, IGFBP6, SIPA1L2, ALDH1L2, FST, ADAMTS5, VAMP8,
ZNF503, SVEP1, PTGER4, SOCS1, LAYN, MEIS2, GDF10, FADS2, ZIC2, PCSK1N, OLFML2A, DENND2B, COL5A3, SEMA6B, ROR2, ITGB4, LRRN1, PDGFRL, CDH11, PLCD4, TNFRSF11B, HAPLN1, ISYNA1, TMEM171, TMTC2,
SH2D3C, HOXB2, OLFML1, RDH10, PPP1R14A, ID4, CYP27A1, KLF4, TMEFF2, EMILIN1, LRRC17, CASP4, PCDHB16, CAMK1D, LGR5, TMEM97, LAMA2, LSAMP, PDE5A, RGS2, GAP43, CTSK, SYTL2, PTGS1, PLP1,
RBM47, PDE12, CSGALNACT1, B3GALNT1, BMERB1, SELENBP1, BCL2L11, HEG1, CPZ, FAM193B, PREX1, GSTM2, LGALS3, TRANK1, CD24, PRRX2, CILP2, MMP2, EPSTI1, FGG, MFAP4, TENM4, B3GALT2, CCL8, TMEM108,
IGDCC4, DCLK2, ZBTB46, POSTN, PTGES, OLFM2, ARHGEF4, AKR1C3, EDNRA, KCNK6, GASK1B, FZD7, ARNT2, TGFB3, SFRP1, KIF26B, ACVRL1, HTRA3, PLXDC1, PDGFD, RNLS, RGL1, VWA5A, ADORA1, NMI,
ITGA11, UCP2, ETV1, LZTS1, GUCY1B1, HMGCS1, SPINT2, HMCN1, NEFH, ACKR3, SOD3, SLC6A9, ADAM12, GCNT4, SSPN, LAMA5, GAL3ST3, PIEZO2, AZIN2, RHOJ, CFH, TMEM130, SNCA, PCDHGB4, SULF2,
CCL13, MAN1C1, PSMB9, ZNF22, CHN1, EGR1, PODN, ERRFI1, CPXM1, PCDH18, PTPN13, PDGFRB, GNG2, BMF, IRF2BPL, GDF5, DAPK1, OLFML3, ENOX1, COL5A2, HIC1, GSTM1, CYBRD1, CCDC80, SECTM1,
NPR3, HSPA1A, DIO2, CFI, IL17RD, PNMA8A, PKDCC, RAMP1, PCBP3, DACT1, EPB41L3, CDC25B, SULT1C4, GGT5, SOCS3, APOL1, GSTM5, MSX2, MAB21L2, NIBAN1, GBP2, HGF, DPYSL3, FCGRT, GDF6,
EFNA5, COLEC12, VCAM1, GJA1, DCN, SLC40A1, CADM4, HES1, COL6A3, OLFML2B, SSBP2, SMPDL3A, MSX1, EPHB3, ARSI, BDKRB2, C1S, SCD, CDK18, SEL1L3, CRISPLD1, USP53, PARP9, CADM1, NTN4,
FAM43A, SCG2, PID1, GMPR, PLPP3, ATF6, SOX4, CASP5, LGR4, IGFBP5, GRIA1, ELOVL2, STRA6, PLSCR1, KSR1, HS3ST1, SLITRK5, CRABP2, SEMA3E, PCDH17, RASL10B, DCHS1, C1R, DLX2, PROS1,
COL7A1, CHSY3, IFITM3, C1QTNF6, LAMA4, RCN3, CXCL1, PNMA2, FBLN5, PLPPR3, S100A6, ST3GAL5, LUM, COL3A1, RAB30, CCN4, PTGIS, AKR1C4, BAALC, IFIT1B, GFRA1, APOL2, LRRC15, SULT1C3, NR2F1,
FOS, CXCL5, PDGFRA, CXCL12, ID2, DIO3, MGAT3, LRIG3, TXNIP, SAMD11, SERPINF1, ADAMTS15, SERPINA3, TENM2, CHST15, BCL3, FOXF1, PRSS12, LIFR, LDLR, CCL11, PDE3A, SUSD2, IGFBP2, MN1,
CEMIP, SKP2, GPC6, EPHA5, PITPNC1, PLSCR4, C1RL, THBD, PTX3, ACTA2, RGCC, ZNF608, ITGA1, AFF3, ABCA4, TOX, CXCL3, KAZALD1, MAN1A1, IL1R1, FNDC5, WWTR1, RBP1, TMEM119, HOXB3,
TSKU, FAM13B, APOE, LRP5, SULF1, SH2D4A, AHR, COL25A1, FRZB, SIX1, SIX5, MYLIP, AKR1C1, CTSZ, MEGF6, CYP1B1, GRK5, COL12A1, CDH6, SEMA3D, CSDC2, CRABP1, ASS1, ITPKB, VIT,
PLA2R1, SORL1, ADAMTS14, CPE, CXCL2, BFSP1, NUPR1, ADGRL2, MR1, CXCL6, SPON2, CFB, ANGPTL2, UBA7, TCN2, EFNB3, CLU, BOC, DHRS3, SNED1, ISLR, GBP1, IFITM2, TNFSF4, SLC12A8,
TNC, ANO3, GBP3, HTRA1, HAND2, SPRY1, CA11, COPZ2, FIBCD1, ARHGAP28, ADAMTS7, NNMT, PBX1, DNAJC15, UBE2L6, ZNF711, DLK1, MTUS1, THBS2, SLC7A14, FBLN2, MOXD1

Study: PMC5798892
